# Dnajc2 (DnaJ heat shock protein family (Hsp40) member C2)

Organism: Mus musculus
Source: TFLink, small- and large-scale evidence

Targets (40):
- Kcnd3 (potassium voltage-gated channel, Shal-related family, member 3)
- Trp53i13 (transformation related protein 53 inducible protein 13)
- Amdhd2 (amidohydrolase domain containing 2)
- Sbds (SBDS ribosome maturation factor)
- Srrm3 (serine/arginine repetitive matrix 3)
- Map3k9 (mitogen-activated protein kinase kinase kinase 9)
- Nktr (natural killer tumor recognition sequence)
- Atp4a (ATPase, H+/K+ exchanging, gastric, alpha polypeptide)
- Hspa5 (heat shock protein family A (Hsp70) member 5)
- Pgk1 (phosphoglycerate kinase 1)
- Polr2i (polymerase (RNA) II (DNA directed) polypeptide I)
- Tyw1 (tRNA-yW synthesizing protein 1 homolog (S. cerevisiae))
- Dgkz (diacylglycerol kinase zeta)
- Itga2b (integrin alpha 2b)
- Xkr8 (XK related 8)
- Abhd15 (abhydrolase domain containing 15)
- Ccm2 (cerebral cavernous malformation 2)
- Fasn (fatty acid synthase)
- Myrip (myosin VIIA and Rab interacting protein)
- Napg (N-ethylmaleimide sensitive fusion protein attachment protein gamma)
- Gnat1 (G protein subunit alpha transducin 1)
- Gm9949 (predicted gene 9949)
- Acd (adrenocortical dysplasia)
- Nicol1 (NELL2 interacting cell ontogeny regulator 1)
- Tiam2 (T cell lymphoma invasion and metastasis 2)
- Arhgef15 (Rho guanine nucleotide exchange factor 15)
- Por (cytochrome p450 oxidoreductase)
- Id1 (inhibitor of DNA binding 1, HLH protein)
- Fgfr3 (fibroblast growth factor receptor 3)
- Npw (neuropeptide W)
- Shd (src homology 2 domain-containing transforming protein D)
- Tbcb (tubulin folding cofactor B)
- Slc38a1 (solute carrier family 38, member 1)
- Atn1 (atrophin 1)
- Sgca (sarcoglycan, alpha (dystrophin-associated glycoprotein))
- Lamtor4 (late endosomal/lysosomal adaptor, MAPK and MTOR activator 4)
- E2f2 (E2F transcription factor 2)
- Zbtb48 (zinc finger and BTB domain containing 48)
- Ppp5c (protein phosphatase 5, catalytic subunit)
- Ipo9 (importin 9)
